Organism: Homo sapiens
Source: Enrichr library Rare Diseases AutoRIF ARCHS4 Predictions
Set type: genes associated with a disease
Resource: https://amp.pharm.mssm.edu/geneshot/

Genes (200):
NOC2L, RP11-958N24.1, EIF4G1, REPIN1, AKAP8L, DNM2, ANAPC2, SCAF1, USP19, AP3D1, PTBP1, ZNF282, GTF3C1, RALGDS, NUCB1, PCYT2, GNB2, SRCAP, CIC, PBX2, PRPF8, MLLT1, MCM3AP, U2AF2, LDB1,
AKT1S1, PSMD3, ZNF865, IRF2BP1, TRIM28, FBXL19, PLEKHM2, SBNO2, ZNF777, NELFB, MYBBP1A, GCN1, SDF4, USF2, REXO1, SRRM2, CDK16, SBF1, CHERP, FBRSL1, PRRC2B, PRPF19, CLPTM1, TRAF7, MBD3,
RHOT2, TMEM259, CLCN7, PCNX3, CLUH, KDM5C, LENG8, INTS1, SEPTIN9, PHF19, ARHGEF11, INPPL1, PRR12, MED15, RPTOR, SMG5, ACIN1, SCRIB, SETD1A, NOP9, DHX38, ARFGAP1, ZNF768, SENP3, CENPB,
POLR2A, CARM1, AGAP3, STRN4, NCOR2, ERF, TLE5, MOGS, OGFR, MAPK8IP3, GSK3A, HNRNPL, DUS1L, RAB35, SIN3B, SH3GLB2, HIRA, BTBD2, ABL1, NDOR1, POLRMT, TRMT2A, SYMPK, GRINA, CAPN15,
CPSF1, PPP5C, ZSWIM8, MINK1, LZTR1, TRRAP, SREBF2, PHRF1, PPIL2, KLC2, DCAF15, MAN2C1, HCFC1, FBRS, DHX37, ZMIZ2, ATAD3A, LMF2, CIZ1, POM121, KMT2B, NEURL4, KHSRP, MAZ, GATAD2A,
CAMTA2, PIEZO1, SRRT, AXIN1, CDC34, DENND4B, PKD1P1, ILF3, RUSF1, DVL1, GAK, ANKRD52, SMPD4, SKI, VARS1, PTPA, AKT1, UBTF, WDTC1, GRAMD1A, ATN1, BAG6, TMEM63B, PPP6R2, DVL3,
TMEM129, PLCG1, SF1, MLLT6, CCAR2, SNRNP70, PPP1R12C, DDX54, SF3A2, KLF16, SLC4A2, ACAP3, CLASRP, PI4KA, CNOT3, TAOK2, SUPT5H, CSNK1G2, ATP13A1, CMTR1, ZNF316, CEP170B, EEF2, PRRC2A, MED25,
ATXN7L3, PPP6R1, ZNF598, PTPN23, STK11, ZC3H7B, GIT1, EIF3B, UBR4, DOT1L, RNF40, NPLOC4, MTA1, NUMA1, SUPT6H, LONP1, ATXN2L, XAB2, UPF1, CABIN1, NACC1, SGSM2, INO80E, HNRNPUL1, RANGAP1

Gene list: Conotruncal anomaly face syndrome
